positive regulation of plasma membrane bounded cell projection assembly
Mus musculus, Gene Ontology annotations

Any process that activates or increases the frequency, rate or extent of plasma membrane bounded cell projection assembly.

Identifier: GO:0120034
Parent terms: is a positive regulation of cell projection organization; is a positive regulation of cellular component biogenesis; is a regulation of plasma membrane bounded cell projection assembly
Regulates: positively regulates plasma membrane bounded cell projection assembly
Child terms with annotated genes: positive regulation of lamellipodium assembly (30); positive regulation of pseudopodium assembly (12); positive regulation of cilium assembly (41); positive regulation of filopodium assembly (37); positive regulation of podosome assembly (16); positive regulation of ruffle assembly (17); positive regulation of microvillus assembly (5); positive regulation of bleb assembly (2); positive regulation of dendritic cell dendrite assembly (1)
Aspect: biological process
Evidence codes: IDA direct assay; ISO sequence orthology

Genes annotated directly (2):
- Cttn (cortactin): involved in, ISO
- Plek2 (pleckstrin 2): involved in, IDA PMID:17008542

Further genes annotated to more specific terms (143):
- Abi2 (abl interactor 2)
- Actr2 (actin related protein 2)
- Actr3 (ARP3 actin-related protein 3)
- Agrn (agrin)
- Akirin1 (akirin 1)
- Akt1 (Akt serine/threonine kinase 1)
- Anln (anillin, actin binding protein)
- Apc (APC, WNT signaling pathway regulator)
- Aqp1 (aquaporin 1)
- Arap1 (ArfGAP with RhoGAP domain, ankyrin repeat and PH domain 1)
- Arhgap35 (Rho GTPase activating protein 35)
- Arhgef5 (Rho guanine nucleotide exchange factor 5)
- Arpc2 (actin related protein 2/3 complex, subunit 2)
- Asap1 (ArfGAP with SH3 domain, ankyrin repeat and PH domain1)
- Atmin (ATM interactor)
- Atp7a (ATPase, copper transporting, alpha polypeptide)
- Auts2 (autism susceptibility candidate 2)
- Avil (advillin)
- Bbs4 (Bardet-Biedl syndrome 4)
- Brk1 (BRICK1, SCAR/WAVE actin-nucleating complex subunit)
- Carmil2 (capping protein regulator and myosin 1 linker 2)
- Ccdc88a (coiled coil domain containing 88A)
- Ccl19 (C-C motif chemokine ligand 19)
- Ccl21a (C-C motif chemokine ligand 21 (serine))
- Ccl21b (C-C motif chemokine ligand 21B (leucine))
- Ccp110 (centriolar coiled coil protein 110)
- Ccr7 (C-C motif chemokine receptor 7)
- Cdc42 (cell division cycle 42)
- Cdc42ep1 (CDC42 effector protein 1)
- Cdc42ep2 (CDC42 effector protein 2)
- Cdc42ep3 (CDC42 effector protein 3)
- Cdc42ep4 (CDC42 effector protein 4)
- Cdc42ep5 (CDC42 effector protein 5)
- Cep120 (centrosomal protein 120)
- Cep135 (centrosomal protein 135)
- Cfl1 (cofilin 1, non-muscle)
- Clrn1 (clarin 1)
- Cobl (cordon-bleu WH2 repeat)
- Cpap (centrosome assembly and centriole elongation protein)
- Crocc (ciliary rootlet coiled-coil, rootletin)
- Csf2 (colony stimulating factor 2 (granulocyte-macrophage))
- Cul3 (cullin 3)
- Cyfip1 (cytoplasmic FMR1 interacting protein 1)
- Def8 (differentially expressed in FDCP 8)
- Dnm2 (dynamin 2)
- Dnm3 (dynamin 3)
- Dock11 (dedicator of cytokinesis 11)
- Dpysl3 (dihydropyrimidinase-like 3)
- Dynll1 (dynein light chain LC8-type 1)
- Dzip1 (DAZ interacting protein 1)
- Entr1 (endosome associated trafficking regulator 1)
- Eps8 (EGFR pathway substrate 8)
- Eps8l1 (EPS8 signaling adaptor L1)
- Eps8l2 (EPS8-like 2)
- Eps8l3 (EPS8-like 3)
- Espn (espin)
- F2rl1 (F2R like trypsin receptor 1)
- Fam98a (family with sequence similarity 98, member A)
- Fmr1 (fragile X messenger ribonucleoprotein 1)
- Fnbp1l (formin binding protein 1-like)
- Frmd7 (FERM domain containing 7)
- Fscn1 (fascin actin-bundling protein 1)
- Fuz (fuzzy planar cell polarity protein)
- Gm14137 (predicted gene 14137)
- Gpm6a (glycoprotein m6a)
- Gsk3b (glycogen synthase kinase 3 beta)
- Hap1 (huntingtin-associated protein 1)
- Hdac4 (histone deacetylase 4)
- Hras (Hras proto-oncogene, GTPase)
- Hsp90aa1 (heat shock protein 90, alpha (cytosolic), class A member 1)
- Htt (huntingtin)
- Ift20 (intraflagellar transport 20)
- Ift88 (intraflagellar transport 88)
- Il5 (interleukin 5)
- Kctd10 (potassium channel tetramerisation domain containing 10)
- Kctd17 (potassium channel tetramerisation domain containing 17)
- Kit (Kit proto-oncogene receptor tyrosine kinase)
- Lcp1 (lymphocyte cytosolic protein 1)
- Lpar1 (lysophosphatidic acid receptor 1)
- Mapk8 (mitogen-activated protein kinase 8)
- Mapk9 (mitogen-activated protein kinase 9)
- Mark4 (MAP/microtubule affinity regulating kinase 4)
- Mien1 (migration and invasion enhancer 1)
- Mns1 (meiosis-specific nuclear structural protein 1)
- Msn (moesin)
- Mstn (myostatin)
- Mtor (mechanistic target of rapamycin kinase)
- Myo3a (myosin IIIA)
- Myo3b (myosin IIIB)
- Nckap1 (NCK-associated protein 1)
- Ndel1 (nudE neurodevelopment protein 1 like 1)
- Neurl1a (neuralized E3 ubiquitin protein ligase 1A)
- Nlgn1 (neuroligin 1)
- Nrp1 (neuropilin 1)
- Nsf (N-ethylmaleimide sensitive fusion protein)
- P2rx7 (purinergic receptor P2X, ligand-gated ion channel, 7)
- P2ry12 (purinergic receptor P2Y, G-protein coupled 12)
- Palld (palladin, cytoskeletal associated protein)
- Palm (paralemmin)
- Pfn1 (profilin 1)
- Pik3r1 (phosphoinositide-3-kinase regulatory subunit 1)
- Plce1 (phospholipase C, epsilon 1)
- Plekhm1 (pleckstrin homology and RUN domain containing M1)
- Plppr5 (phospholipid phosphatase related 5)
- Ppp1r35 (protein phosphatase 1, regulatory subunit 35)
- Pqbp1 (polyglutamine binding protein 1)
- Prkcq (protein kinase C, theta)
- Rab11a (RAB11A, member RAS oncogene family)
- Rab11fip3 (RAB11 family interacting protein 3 (class II))
- Rabl3 (RAB, member RAS oncogene family-like 3)
- Rac1 (Rac family small GTPase 1)
- Rac2 (Rac family small GTPase 2)
- Rala (Ras like proto-oncogene A)
- Rap2a (RAS related protein 2a)
- Rapgef2 (Rap guanine nucleotide exchange factor (GEF) 2)
- Rapgef6 (Rap guanine nucleotide exchange factor (GEF) 6)
- Rbx1 (ring-box 1)
- Rhoa (ras homolog family member A)
- Rhoq (ras homolog family member Q)
- Ripor2 (RHO family interacting cell polarization regulator 2)
- Rp1 (retinitis pigmentosa 1 (human))
- Saxo1 (stabilizer of axonemal microtubules 1)
- Septin9 (septin 9)
- Src (src proto-oncogene, non-receptor tyrosine kinase)
- Srf (serum response factor)
- Stk26 (serine/threonine kinase 26)
- Tapt1 (transmembrane anterior posterior transformation 1)
- Tenm2 (teneurin transmembrane protein 2)
- Tgfb3 (transforming growth factor, beta 3)
- Tgfbr1 (transforming growth factor, beta receptor I)
- Tmem216 (transmembrane protein 216)
- Tmem67 (transmembrane protein 67)
- Tnf (tumor necrosis factor)
- Tnik (TRAF2 and NCK interacting kinase)
- Ttbk2 (tau tubulin kinase 2)
- Twf2 (twinfilin actin binding protein 2)
- Wasf2 (WASP family, member 2)
- Wasl (WASP like actin nucleation promoting factor)
- Wdr44 (WD repeat domain 44)
- Wnt1 (WNT family member 1)
- Wrap73 (WD repeat containing, antisense to Trp73)
- Zmynd10 (zinc finger, MYND domain containing 10)
- Zmynd8 (zinc finger, MYND-type containing 8)
